Compounds and their targets, DGIdb
Organism: Homo sapiens

CAR-T cells recognizing EpCAM: EPCAM (TTD)
CAR-T Cells targeting EpCAM: EPCAM (TTD)
EPCAM-targeted CAR-T cells: EPCAM (TTD)
IGN101: EPCAM (TdgClinicalTrial)
IGN-101: EPCAM (binder; ChEMBL)
MOC31-PE: EPCAM (binder; ChEMBL)
CITATUZUMAB BOGATOX: EPCAM (binder; ChEMBL, TTD, TdgClinicalTrial)
ADECATUMUMAB: EPCAM (inhibitor; ChEMBL, TdgClinicalTrial)
EDRECOLOMAB: EPCAM (modulator; ChEMBL); IFNG (NCI); IL2 (NCI)
TUCOTUZUMAB CELMOLEUKIN: EPCAM (other/unknown; ChEMBL)
ING-1: EPCAM (other/unknown; ChEMBL, TTD, TdgClinicalTrial)
COMPOUND 20 [PMID: 23489211]: EPHA1 (inhibitor; GuideToPharmacology)
LITHOGLYCOCHOLATE: EPHA2 (DTC)
MEDI-543: EPHA2 (TTD)
MEDI-547: EPHA2 (TTD)
DS-8895: EPHA2 (TTD)
CAR-T cells targeting EphA2: EPHA2 (TTD)
IFABOTUZUMAB: EPHA3 (TTD, TdgClinicalTrial)
FIBATUZUMAB: EPHA3 (antibody; GuideToPharmacology)
KB-004: EPHA3 (inhibitor; ChEMBL, TTD)
ALOIN: EPHX2 (DTC)
GSK2256294: EPHX2 (inhibitor; ChEMBL, GuideToPharmacology, TTD)
AR-9281: EPHX2 (inhibitor; ChEMBL, TTD, TdgClinicalTrial); EPHX1 (TdgClinicalTrial)
SMTP-7: EPHX2 (inhibitor; GuideToPharmacology)
MPPA: EPHX2 (inhibitor; GuideToPharmacology)
EC5026: EPHX2 (inhibitor; GuideToPharmacology)
BI-1935: EPHX2 (inhibitor; GuideToPharmacology)
DIFLAPOLIN: EPHX2 (inhibitor; GuideToPharmacology)
COMPOUND G1 [PMID: 36689364]: EPHX2 (inhibitor; GuideToPharmacology)
DUAL SEH/FAAH INHIBITOR 11: EPHX2 (inhibitor; GuideToPharmacology); FAAH (inhibitor; GuideToPharmacology)
SWE101: EPHX2 (inhibitor; GuideToPharmacology); PTGS1 (inhibitor; GuideToPharmacology); PTGS2 (inhibitor; GuideToPharmacology)
RECOMBINANT INTERLEUKIN-1-ALPHA: EPO (NCI)
GC-1113: EPO (TTD)
MK-2578: EPO (TTD)
Erythropoietin-transfected autologous cell therapy: EPO (TTD)
Long-acting erythropoietin conjugate: EPO (TTD)
INHIBITOR: EPOR (CIViC)
ErepoXen: EPOR (TTD)
RHuEPO: EPOR (TTD)
LU AA24493: EPOR (TdgClinicalTrial)
